# COQ10B

Organism: Homo sapiens
Source: miEAA, miRTarBase mature

microRNAs (33):
hsa-miR-488-3p, hsa-miR-6832-5p, hsa-miR-3185, hsa-miR-4795-3p, hsa-miR-3912-5p, hsa-miR-513b-3p, hsa-miR-4709-3p, hsa-miR-656-3p, hsa-miR-126-5p, hsa-miR-1323, hsa-miR-3665, hsa-miR-371b-5p, hsa-miR-4452, hsa-miR-548o-3p, hsa-miR-19b-3p, hsa-miR-4716-5p, hsa-miR-411-5p, hsa-miR-193b-5p, hsa-miR-764, hsa-miR-6855-5p, hsa-miR-589-3p, hsa-miR-6890-5p, hsa-miR-19a-3p, hsa-miR-183-3p, hsa-miR-616-5p,
hsa-miR-7158-5p, hsa-miR-3907, hsa-miR-1911-3p, hsa-miR-98-5p, hsa-miR-373-5p, hsa-miR-3170, hsa-miR-4635, hsa-miR-6788-3p
